Organism: Homo sapiens
Source: miEAA, GO Annotations indirect mature

microRNAs (608):
hsa-let-7a-3p hsa-let-7a-5p hsa-let-7b-3p hsa-let-7b-5p hsa-let-7c-5p hsa-let-7d-5p hsa-let-7e-5p hsa-let-7f-1-3p hsa-let-7f-5p hsa-let-7g-5p hsa-let-7i-5p hsa-miR-1-3p hsa-miR-101-3p hsa-miR-105-5p hsa-miR-106a-5p hsa-miR-106b-5p hsa-miR-10a-3p hsa-miR-10a-5p hsa-miR-10b-3p hsa-miR-10b-5p hsa-miR-1180-3p hsa-miR-1197 hsa-miR-1202 hsa-miR-1206 hsa-miR-1226-3p
hsa-miR-1229-3p hsa-miR-1229-5p hsa-miR-1237-5p hsa-miR-124-3p hsa-miR-1245a hsa-miR-1245b-3p hsa-miR-1245b-5p hsa-miR-1249-5p hsa-miR-1251-3p hsa-miR-1252-3p hsa-miR-1252-5p hsa-miR-1255b-2-3p hsa-miR-1257 hsa-miR-125b-5p hsa-miR-126-5p hsa-miR-1260a hsa-miR-1260b hsa-miR-1262 hsa-miR-1265 hsa-miR-128-3p hsa-miR-1285-3p hsa-miR-1298-5p hsa-miR-1301-3p hsa-miR-1302 hsa-miR-1303
hsa-miR-1321 hsa-miR-134-3p hsa-miR-136-5p hsa-miR-137-3p hsa-miR-142-3p hsa-miR-142-5p hsa-miR-144-3p hsa-miR-147a hsa-miR-148b-5p hsa-miR-149-5p hsa-miR-150-5p hsa-miR-151a-3p hsa-miR-151a-5p hsa-miR-155-5p hsa-miR-15a-5p hsa-miR-15b-5p hsa-miR-16-5p hsa-miR-17-5p hsa-miR-183-5p hsa-miR-185-5p hsa-miR-186-3p hsa-miR-186-5p hsa-miR-18a-3p hsa-miR-190a-5p hsa-miR-190b-5p
hsa-miR-191-5p hsa-miR-1913 hsa-miR-1914-3p hsa-miR-1915-3p hsa-miR-192-5p hsa-miR-193a-5p hsa-miR-193b-3p hsa-miR-194-5p hsa-miR-195-5p hsa-miR-196a-3p hsa-miR-197-3p hsa-miR-197-5p hsa-miR-1972 hsa-miR-1976 hsa-miR-19a-3p hsa-miR-19a-5p hsa-miR-19b-1-5p hsa-miR-19b-2-5p hsa-miR-19b-3p hsa-miR-203b-3p hsa-miR-204-5p hsa-miR-2052 hsa-miR-2053 hsa-miR-2054 hsa-miR-208a-3p
hsa-miR-208b-3p hsa-miR-20a-5p hsa-miR-20b-5p hsa-miR-21-5p hsa-miR-211-5p hsa-miR-2110 hsa-miR-215-5p hsa-miR-216a-3p hsa-miR-218-5p hsa-miR-221-3p hsa-miR-222-3p hsa-miR-224-3p hsa-miR-2276-5p hsa-miR-23a-3p hsa-miR-23b-3p hsa-miR-23b-5p hsa-miR-24-3p hsa-miR-25-3p hsa-miR-26a-5p hsa-miR-26b-5p hsa-miR-27a-3p hsa-miR-27b-3p hsa-miR-28-3p hsa-miR-28-5p hsa-miR-298
hsa-miR-29a-3p hsa-miR-300 hsa-miR-302a-3p hsa-miR-302b-3p hsa-miR-302b-5p hsa-miR-302c-3p hsa-miR-302c-5p hsa-miR-302d-3p hsa-miR-302d-5p hsa-miR-302e hsa-miR-3065-5p hsa-miR-30a-3p hsa-miR-30a-5p hsa-miR-30c-5p hsa-miR-30d-3p hsa-miR-30e-3p hsa-miR-31-3p hsa-miR-3116 hsa-miR-3120-5p hsa-miR-3122 hsa-miR-3126-5p hsa-miR-3127-5p hsa-miR-3132 hsa-miR-3135a hsa-miR-3139
hsa-miR-3142 hsa-miR-3143 hsa-miR-3145-3p hsa-miR-3147 hsa-miR-3149 hsa-miR-3150b-3p hsa-miR-3152-5p hsa-miR-3153 hsa-miR-3160-3p hsa-miR-3161 hsa-miR-3180-5p hsa-miR-3184-3p hsa-miR-3184-5p hsa-miR-3187-5p hsa-miR-3189-5p hsa-miR-3190-3p hsa-miR-32-5p hsa-miR-3200-3p hsa-miR-3202 hsa-miR-320a-3p hsa-miR-323a-3p hsa-miR-324-3p hsa-miR-326 hsa-miR-328-5p hsa-miR-329-3p
hsa-miR-331-3p hsa-miR-335-3p hsa-miR-340-5p hsa-miR-342-5p hsa-miR-34a-5p hsa-miR-34c-3p hsa-miR-34c-5p hsa-miR-3609 hsa-miR-3611 hsa-miR-3613-3p hsa-miR-3617-5p hsa-miR-362-3p hsa-miR-3622a-5p hsa-miR-3622b-5p hsa-miR-363-3p hsa-miR-3646 hsa-miR-3657 hsa-miR-3658 hsa-miR-3660 hsa-miR-3662 hsa-miR-3664-5p hsa-miR-367-3p hsa-miR-3672 hsa-miR-3674 hsa-miR-3681-3p
hsa-miR-3686 hsa-miR-3688-5p hsa-miR-3691-3p hsa-miR-3691-5p hsa-miR-370-5p hsa-miR-3714 hsa-miR-371a-5p hsa-miR-371b-5p hsa-miR-372-3p hsa-miR-372-5p hsa-miR-373-3p hsa-miR-373-5p hsa-miR-374a-3p hsa-miR-375-3p hsa-miR-376a-5p hsa-miR-376b-5p hsa-miR-376c-3p hsa-miR-376c-5p hsa-miR-377-5p hsa-miR-378a-3p hsa-miR-378a-5p hsa-miR-380-3p hsa-miR-381-3p hsa-miR-383-3p hsa-miR-3910
hsa-miR-3911 hsa-miR-3913-5p hsa-miR-3918 hsa-miR-3919 hsa-miR-3927-3p hsa-miR-3941 hsa-miR-3945 hsa-miR-3972 hsa-miR-3978 hsa-miR-409-3p hsa-miR-410-3p hsa-miR-411-5p hsa-miR-412-3p hsa-miR-421 hsa-miR-423-3p hsa-miR-423-5p hsa-miR-424-5p hsa-miR-4252 hsa-miR-4253 hsa-miR-4270 hsa-miR-4271 hsa-miR-4275 hsa-miR-4279 hsa-miR-4280 hsa-miR-4282
hsa-miR-4284 hsa-miR-4289 hsa-miR-4290 hsa-miR-4292 hsa-miR-4293 hsa-miR-4298 hsa-miR-4305 hsa-miR-4306 hsa-miR-4308 hsa-miR-431-5p hsa-miR-4312 hsa-miR-432-5p hsa-miR-4328 hsa-miR-4330 hsa-miR-4422 hsa-miR-4423-3p hsa-miR-4423-5p hsa-miR-4428 hsa-miR-4433a-3p hsa-miR-4436a hsa-miR-4436b-3p hsa-miR-4438 hsa-miR-4441 hsa-miR-4445-3p hsa-miR-4450
hsa-miR-4451 hsa-miR-4458 hsa-miR-4467 hsa-miR-4469 hsa-miR-4476 hsa-miR-4488 hsa-miR-4493 hsa-miR-4495 hsa-miR-449a hsa-miR-449b-5p hsa-miR-4500 hsa-miR-4501 hsa-miR-4504 hsa-miR-450a-1-3p hsa-miR-4511 hsa-miR-451b hsa-miR-452-3p hsa-miR-4522 hsa-miR-4524a-3p hsa-miR-4524a-5p hsa-miR-4524b-5p hsa-miR-4526 hsa-miR-4533 hsa-miR-455-3p hsa-miR-4632-5p
hsa-miR-4643 hsa-miR-4644 hsa-miR-4649-3p hsa-miR-4650-3p hsa-miR-4650-5p hsa-miR-4652-3p hsa-miR-4653-3p hsa-miR-4662a-3p hsa-miR-4663 hsa-miR-4666a-3p hsa-miR-4666b hsa-miR-4667-3p hsa-miR-4667-5p hsa-miR-4668-3p hsa-miR-4669 hsa-miR-4686 hsa-miR-4689 hsa-miR-4694-3p hsa-miR-4697-5p hsa-miR-4698 hsa-miR-4699-5p hsa-miR-4700-3p hsa-miR-4700-5p hsa-miR-4704-5p hsa-miR-4709-3p
hsa-miR-4716-3p hsa-miR-4723-5p hsa-miR-4724-3p hsa-miR-4725-3p hsa-miR-4731-5p hsa-miR-4732-5p hsa-miR-4739 hsa-miR-4742-3p hsa-miR-4742-5p hsa-miR-4743-3p hsa-miR-4743-5p hsa-miR-4752 hsa-miR-4753-5p hsa-miR-4755-5p hsa-miR-4756-5p hsa-miR-4758-3p hsa-miR-4764-5p hsa-miR-4766-5p hsa-miR-4774-3p hsa-miR-4777-5p hsa-miR-4778-3p hsa-miR-4778-5p hsa-miR-4779 hsa-miR-4781-3p hsa-miR-4784
hsa-miR-4786-5p hsa-miR-4793-3p hsa-miR-4796-3p hsa-miR-483-5p hsa-miR-484 hsa-miR-488-5p hsa-miR-493-3p hsa-miR-497-5p hsa-miR-499a-5p hsa-miR-5000-3p hsa-miR-5000-5p hsa-miR-5006-3p hsa-miR-5006-5p hsa-miR-5008-5p hsa-miR-5011-3p hsa-miR-503-5p hsa-miR-5047 hsa-miR-508-5p hsa-miR-5089-5p hsa-miR-5092 hsa-miR-5093 hsa-miR-5100 hsa-miR-511-3p hsa-miR-511-5p hsa-miR-512-3p
hsa-miR-513a-5p hsa-miR-5189-5p hsa-miR-518d-5p hsa-miR-518e-5p hsa-miR-518f-5p hsa-miR-5193 hsa-miR-5194 hsa-miR-5197-3p hsa-miR-519a-3p hsa-miR-519a-5p hsa-miR-519b-3p hsa-miR-519b-5p hsa-miR-519c-3p hsa-miR-519c-5p hsa-miR-519d-3p hsa-miR-520a-3p hsa-miR-520a-5p hsa-miR-520b-3p hsa-miR-520c-3p hsa-miR-520c-5p hsa-miR-520d-3p hsa-miR-520e-3p hsa-miR-520g-3p hsa-miR-520g-5p hsa-miR-520h
hsa-miR-522-3p hsa-miR-522-5p hsa-miR-523-5p hsa-miR-525-5p hsa-miR-526a-5p hsa-miR-526b-3p hsa-miR-532-5p hsa-miR-539-5p hsa-miR-542-3p hsa-miR-543 hsa-miR-548ah-5p hsa-miR-548al hsa-miR-548an hsa-miR-548ao-5p hsa-miR-548as-3p hsa-miR-548ax hsa-miR-548az-5p hsa-miR-548b-3p hsa-miR-548c-3p hsa-miR-548e-5p hsa-miR-548m hsa-miR-548t-5p hsa-miR-548u hsa-miR-552-3p hsa-miR-554
hsa-miR-556-3p hsa-miR-5571-5p hsa-miR-5582-3p hsa-miR-5582-5p hsa-miR-5583-3p hsa-miR-5584-3p hsa-miR-5584-5p hsa-miR-5587-5p hsa-miR-5589-5p hsa-miR-5590-3p hsa-miR-5591-3p hsa-miR-562 hsa-miR-568 hsa-miR-5680 hsa-miR-569 hsa-miR-5698 hsa-miR-5699-5p hsa-miR-570-3p hsa-miR-580-3p hsa-miR-582-5p hsa-miR-585-5p hsa-miR-590-3p hsa-miR-593-5p hsa-miR-599 hsa-miR-603
hsa-miR-6076 hsa-miR-6089 hsa-miR-612 hsa-miR-6124 hsa-miR-615-3p hsa-miR-616-5p hsa-miR-619-5p hsa-miR-623 hsa-miR-625-5p hsa-miR-627-3p hsa-miR-628-5p hsa-miR-630 hsa-miR-640 hsa-miR-641 hsa-miR-642a-3p hsa-miR-642a-5p hsa-miR-642b-3p hsa-miR-644a hsa-miR-646 hsa-miR-6500-3p hsa-miR-6501-3p hsa-miR-6501-5p hsa-miR-6504-3p hsa-miR-6506-5p hsa-miR-6507-5p
hsa-miR-651-3p hsa-miR-6512-3p hsa-miR-6513-5p hsa-miR-6514-3p hsa-miR-6515-3p hsa-miR-655-5p hsa-miR-660-5p hsa-miR-661 hsa-miR-665 hsa-miR-670-5p hsa-miR-6720-5p hsa-miR-6733-5p hsa-miR-6734-5p hsa-miR-6735-5p hsa-miR-6738-5p hsa-miR-6739-5p hsa-miR-6740-3p hsa-miR-6754-5p hsa-miR-6757-5p hsa-miR-6764-5p hsa-miR-6765-3p hsa-miR-6768-5p hsa-miR-6770-3p hsa-miR-6771-3p hsa-miR-6778-3p
hsa-miR-6780b-5p hsa-miR-6790-3p hsa-miR-6791-5p hsa-miR-6794-5p hsa-miR-6795-5p hsa-miR-6797-3p hsa-miR-6797-5p hsa-miR-6798-5p hsa-miR-6799-5p hsa-miR-6800-5p hsa-miR-6801-5p hsa-miR-6805-5p hsa-miR-6813-3p hsa-miR-6821-3p hsa-miR-6825-5p hsa-miR-6826-5p hsa-miR-6828-5p hsa-miR-6830-3p hsa-miR-6831-5p hsa-miR-6832-3p hsa-miR-6832-5p hsa-miR-6833-5p hsa-miR-6835-3p hsa-miR-6838-5p hsa-miR-6849-3p
hsa-miR-6850-3p hsa-miR-6853-3p hsa-miR-6854-5p hsa-miR-6857-5p hsa-miR-6858-5p hsa-miR-6860 hsa-miR-6862-5p hsa-miR-6864-3p hsa-miR-6866-5p hsa-miR-6870-3p hsa-miR-6870-5p hsa-miR-6873-5p hsa-miR-6874-3p hsa-miR-6875-3p hsa-miR-6875-5p hsa-miR-6876-5p hsa-miR-6879-5p hsa-miR-6881-3p hsa-miR-6885-5p hsa-miR-6887-3p hsa-miR-6887-5p hsa-miR-6888-3p hsa-miR-6892-3p hsa-miR-6894-3p hsa-miR-7-1-3p
hsa-miR-7-2-3p hsa-miR-7-5p hsa-miR-708-5p hsa-miR-7106-5p hsa-miR-7109-5p hsa-miR-7111-5p hsa-miR-7113-5p hsa-miR-7114-5p hsa-miR-7151-3p hsa-miR-7156-3p hsa-miR-7158-5p hsa-miR-7160-5p hsa-miR-7161-5p hsa-miR-744-3p hsa-miR-744-5p hsa-miR-760 hsa-miR-765 hsa-miR-766-3p hsa-miR-7703 hsa-miR-7705 hsa-miR-7843-5p hsa-miR-7844-5p hsa-miR-7845-5p hsa-miR-7849-3p hsa-miR-7853-5p
hsa-miR-7856-5p hsa-miR-7977 hsa-miR-7978 hsa-miR-8056 hsa-miR-8060 hsa-miR-8063 hsa-miR-8065 hsa-miR-8066 hsa-miR-8068 hsa-miR-8077 hsa-miR-8079 hsa-miR-8080 hsa-miR-8089 hsa-miR-8485 hsa-miR-873-3p hsa-miR-875-3p hsa-miR-877-3p hsa-miR-877-5p hsa-miR-885-5p hsa-miR-887-5p hsa-miR-891a-3p hsa-miR-891b hsa-miR-92a-1-5p hsa-miR-92a-3p hsa-miR-92b-3p
hsa-miR-93-3p hsa-miR-93-5p hsa-miR-936 hsa-miR-939-3p hsa-miR-941 hsa-miR-96-5p hsa-miR-98-3p hsa-miR-98-5p

microRNA set: regulation of translational initiation (GO:0006446)
